Gene set: dorsomedial hypothalamic nucleus, left
Species: Homo sapiens
Database: Harmonizome dataset Allen Brain Atlas Adult Human Brain Tissue Gene Expression Profiles
Set type: tissue
Association: gene-tissue associations by differential expression of gene across tissues
Measurement: gene expression by microarray

High expression (1221):
FAM169A, C17orf67, POTED, TAOK3, ZXDA, VAX1, SLC22A6, ZKSCAN2, SP8, DKC1, AKIP1, TCEAL2, GPX7, GHRH, ZNF280B, TCEAL4, SUN3, KBTBD6, HES5, TMA7, TLE6, MINAR2, RIMBP3, SLC22A17, TSN,
SPRR2G, LINC02880, CYP4Z1, FMO2, FGF2, N4BP2, LOXL3, COL9A1, SLC22A3, DTD1, TERF2IP, LOC100289026, POTEI, TSBP1, CADM1, DLX1, CD247, EID2B, DLX2, TCEAL5, ZNF518B, NINJ1, PABPC1L2B, ZSCAN1, LOC642929,
NPVF, PUM1, FRMD3, SLC26A8, CITED4, LOC150519, MIPOL1, ANKFN1, TMEM196, SCN7A, EGFEM1P, ITM2C, KLHL15, LOC642852, LIN28B, PCDH17, DIRAS3, PAK1IP1, PLIN1, WDR75, OSBPL11, C1QTNF9B, WDR43, FAM114A2, LOC389607,
AHI1, ZNF280A, PCSK1N, LOC100132240, UTP25, KCNE3, GLI2, SMCO4, LRCH2, PEX39, SLC25A36, SLC25A21, GAA, ADAMTS7, SCML4, MEAF6, SHFL, B3GNT1, LPA, GSPT2, ARHGAP36, HMGN5, TBC1D14, GSAP, ACO1,
DGKK, LRIG1, CCDC125, ARID4A, CRYGD, DPP7, INSL5, APOE, PRDM12, TNS3, RBBP8, NEXMIF, NRARP, SCARNA17, MTRFR, NANOS1, CCT5, FOXD1, ENHO, ID4, DHRS4-AS1, MLEC, HCRT, LOC728392, TCEAL3,
G3BP1, NAT10, MRPS26, NOP58, CD200, CALY, ALDH5A1, SRSF12, IL7, OCA2, CSMD3, ANKRD55, RANBP1, CASTOR1, ZNF331, ALDH18A1, LY6K, NTSR2, SMARCD3, RANGRF, RNF25, PCDH15, GBP7, GABRB1, MC3R,
LINC00937, KCNE2, DIAPH1, LOC390705, MYL7, CEP290, TMEM150A, CXXC4, TNRC6A, HSFY1, TXNRD3, CYP4Z2P, MEST, MUM1, ISL1, GORAB, PPM1N, IGSF1, BCL3, ZBED10P, DZIP1, LOC100128108, TMEM91, TPPP2, NID1,
AASDHPPT, RRN3, USP10, NAGS, THBS4, SNRPF, OCRL, SHC2, TFPI2, USP11, ZNF597, ODAD4, OR13C5, HEYL, BAALC-AS2, EIF2AK2, NSUN7, GALNT16, KLB, ACTA1, MAGEL2, CYP4X1, PYGO2, PMCH, PON3,
CFAP91, GNAS, PABPC1L2A, OXTR, ZCCHC7, DRC11, DLL3, KIAA0586, MYH7, EPCAM, MPHOSPH8, SIX6, AVP, ZNF10, NKRF, ZMYM3, DLX5, NRSN1, SSR4P1, ECEL1, SCN5A, TUBGCP3, BAIAP3, RCN2, TRIM66,
AIG1, ARHGAP30, PXDN, AKR1E2, ABCB6, FAM117B, SIM1, ZNF215, SGSH, PEG3, CEBPD, CCDC102A, LONRF2, SIVA1, DRAM1, S100A9, MORF4L2, USP51, SYTL4, FNDC3A, LOC644662, NAP1L5, SOX1, PPIL4, CRELD2,
ING5, DEUP1, TMEM74B, PHF13, AEN, OTP, MOV10, GIGYF2, CCDC174, UBR1, HTATSF1, MARVELD1, ZDBF2, TIGD1, SLC30A10, FKBP11, SLC25A21-AS1, SPMIP8, NKAIN4, NPAT, DLEC1, NDUFAF2, GAL, UBAP1L, FAM133A,
SGSM1, FGFR3, ZNF275, TEX38, GADD45GIP1, CBX1, EGFL6, GLG1, CCDC181, TRO, TAF1B, RAB9B, TP53BP1, HMGB3P6, FANCL, ISYNA1, FAIM, PLSCR5, ZNF512, TRMT112, C22orf42, CITED1, MRAS, RADX, SAMD13,
OXT, GEMIN4, LSM12, KCNJ5, MGC2889, SPINT2, GABRG1, HDC, ZNF502, TXNDC5, NORAD, TSPYL2, GNG4, POLD3, LPIN2, LPP, C2orf72, NGB, PHF1, PPP2R3B, DLK1, CTH, CDKL4, TMEM35A, LETR1,
KANSL1-AS1, TRDN, CCDC191, GABRG3, CASS4, NME9, NAP1L3, CSTF3, PRR15, FABP1, ANTXR2, PGR, NHS, PLSCR4, RAB34, FLVCR1-DT, TNFAIP2, GOLGA8J, DRC2, DNAI7, IRF5, CBX5, CD5, SDC2, PLXNC1,
LOXL1, GLT8D1, ASNSD1, PPAT, HMGB3, GADD45B, KRABD4, TDRD12, TUFT1, NAALAD2, DOK1, ZEB1, EID1, LKAAEAR1, PIGA, TRIM71, SYTL5, DMGDH, TOB1, CD46, ZNF568, S100A3, CFAP70, KIF7, LAPTM4A,
RNGTT, TRPC4, NPHP1, ZNF594, TSPAN6, GNMT, HENMT1, IL15RA, ADNP, ZNF483, CUL4B, MAMLD1, MAGED4B, NUDT17, HACD3, POGLUT3, DTNBP1, DHX58, PNMA5, THNSL1, PRR5-ARHGAP8, ITGB3, NXF5, DZANK1, ANKRD20A12P,
PTGFR, SLX4IP, ZCCHC18, FOXD2, CRIM1, CFC1, N4BP2L2, TRIB1, MSANTD1, C22orf23, DNAH14, GABRE, FNDC9, PNPO, ZCWPW2, DRC3, BEX5, PPP2R5E, PLOD2, BLCAP, NBN, FAM161A, ERICH2, SEC61A1, FUBP1,
MROH7, WNT4, SLC26A11, FAM167A, ARHGEF26, SARNP, TLR4, PBXIP1, BCAR3, TRH, HCG18, TMEM67, NOL8, GOLM1, NDN, TTC23L, SUCO, RWDD2A, DSCAM, PTN, RAB40A, GPC3, PPP1R10, C19orf44, SLC27A2,
IFIT1, FADS1, CPO, SOX2, LORICRIN, IL27RA, STAT5A, NFKBIA, NEK4, PRKD1, DAAM1, PEX3, GLB1L, PTBP3, ERICH5, ZNF25, CDCA7, IKBIP, GXYLT1, ZNF710, OR4N3P, ANKRD26, SHISAL2A, NXF2, SCFD1,
FUCA1, UBE2Q2P1, SCN3A, NR0B1, UNC119B, NUCB2, DZIP3, CXCL2, GABRQ, ASIC2, CABLES1, TPST1, PCBD2, MAT2A, SYMPK, PRMT9, NAP1L6P, NEK6, NUDT10, ADAMTS9, TBC1D13, ZFR2, SYT10, CCDC39, HSPA5,
B3GALNT1, SREK1, CPA4, CAPN12, PCGF5, JUNB, NOD1, MAPK1IP1L, TCEAL1, PABIR3, WDR19, PCDH11Y, PAM, MAPDA, PHYHD1, CCDC170, MORN4, CLDN1, GLUD2, CCR7, IMPACT, PBX4, DNAAF4, ESF1, SRP72,
TENT5A, KAT2A, TOR3A, SCARF2, DNTTIP2, PCSK4, SPMIP5, IFT81, MRPL32, SAMTOR, APOC1, TXLNG, IFT56, ATAD2, PXDC1, MBNL3, VEGFA, NR2F2, IQCK, BRINP3, PARD3, PTDSS1, PGAP1, KIAA0825, CD81,
FGFBP3, CYP2C8, ODF2L, MMD2, AIFM2, PRMT6, PRKX, GLUD1, GAD2, CEP43, GLIS3, RNF216P1, ASCC3, PCDH19, TMEM248, LOC100049716, GEMIN5, FNDC3B, CFAP47, DRC12, SUMF2, ANKRD20A13P, NPR3, ATP10D, ATP6V0E2-AS1,
TOX2, PATE2, CCDC122, SLC5A3, DHX57, ZNF585B, FATE1, MYOZ3, TRIM24, SP140, NPB, CCS, ZNF18, CDC25A, TLE3, QPCT, TSEN34, USP13, KLHDC10, NUDT11, PLRG1, CRYL1, MAFF, CXorf38, PLK3,
TAS2R4, TESMIN, CACNA2D2, LRRC24, MAOB, NAPRT, PIAS1, LRMDA, LRRC34, PLSCR1, MMP21, AHCYL1, DNAAF19, GASK1A, CWC15, LRRC36, OS9, GAD1, ZCCHC12, MRPL17, IQGAP2, TRIM61, MED12L, DNAI4, ZNF425,
NEBL-AS1, GNG8, SPICE1, DPF2, ANKRD20A9P, VPS39, SAMD11, TEX26, SPACA9, XXYLT1, TIMP3, ANKRD30B, RSPRY1, PAPOLG, GPRASP2, ZNF280C, TMX4, PCYOX1, ABRAXAS2, TMEM130, PLEKHO2, ELAVL1, STK32B, DEF6, COLEC12,
USP24, SPANXN5, PTPMT1, LOC729973, ORMDL1, ADAM20, BPHL, TUBB8, HIPK3, EFEMP2, STAT5B, TM2D3, TADA3, MCC, IGF2BP3, SALL3, STXBP4, SYT6, CEACAM4, ANKRD17, ZMAT1, AKAP13, C4A, HDAC7, PSMB10,
DYNC2H1, RALYL, GDPD2, HYOU1, NIFK, LSM7, VSTM5, AIRE, IL10RA, SPARC, DHRS2, WNK3, ZNF14, AK8, SNX13, F2RL2, GSTA3, CCNO, FIP1L1, KLF12, G3BP2, DBX2, SUPT3H, DKK1, APOBEC3F,
BTG3, ZNF804A, EBAG9, CD274, WDR36, ADGRL3, ZMYM4, PPP1R42, IQUB, TMEM114, TIGD7, ADGRA3, ZNF438, STEEP1, WNT7B, ASB9, TMEM106B, TMCO4, SGCZ, CHST7, VANGL2, PNPLA4, VDR, VWCE, BRWD1,
MAGEE2, SMO, SLC22A4, OVCH1, TAF1A, TEX9, GSTM3, OVGP1, LINC00310, CANX, ASPG, CENPVL1, CTXN2, METTL5, FOS, ZNF334, CHRDL2, ZNF654, NUP58, CCNC, PEX11A, KLF5, TAB2, KLHL1, PLA2G1B,
RFX4, FAM217A, TEAD1, QRFPR, EIF4E, TMEM31, HERC5, SCGB3A1, GNLY, BHMT2, CCDC74A, UBC, FABP5P3, SLC7A10, PANX3, FBXO6, CCDC152, LOC728613, TRMT112P6, PODXL2, NLRP2, TMEM106C, PRPF40B, CDS2, SMIM10L2A,
DDR2, PTPRF, NUDT21, LOC145837, OTC, MAK16, LYRM2, PRDM5, CREBRF, PIWIL2, SEC23IP, RUFY1, ACTRT3, MCFD2, KIF26B, LILRB1, PACRG, TENM3, CFI, IL13RA2, PDLIM5, DNALI1, PROC, TECTA, ADH5,
WDR6, CHPF2, LINC00623, ZNF826P, ANKRD30BP2, DYNC2I2, MPP2, TTC8, ANKRD37, ISOC1, ATXN3, PLD6, RD3, C5orf22, SOX9, NR5A2, DDX25, POLI, HMGB1P1, HGSNAT, TMED8, WDR35, PLCE1, RSPH1, CHSY1,
SLITRK6, ZNF165, KLHDC1, C10orf105, LOC100130811, SMG8, EPHA10, DARS1, GEM, PHF21B, TTC14, INO80C, TDRP, RWDD3, NUP62CL, TMEM100, IQCH, MPHOSPH6, MXRA8, MYLK4, CNGA3, KCTD10, POM121B, VAV1, DPH5,
STAB1, CD63, MRPS6, PKLR, TCEAL7, SCGN, DDAH2, LARP7, LEFTY1, MYO7A, ZNF490, ATP13A4, WTIP, ZNF195, HMGB3P22, TBX19, NIPSNAP2, MYL6B, MRO, MAGED1, TRAF6, CC2D2B, KIF11, CALCR, GOLT1B,
SLC12A4, ACOX2, ELAC1, RHOXF1, SCN9A, FADS2, FAH, SFXN4, MID2, TSPYL4, DHX40, RNF32, SCAPER, ZNF735, KCNB2, GHSR, CCDC71L, MMAB, BMPR1A, AGPAT2, CEBPZ, FTO, DLX6, ZHX1, STRAP,
DCX, N4BP2L1, KIF27, PPIL3, ABI3BP, NPHP3, SCAND1, BIRC3, L3MBTL1, FZD5, ULK4, MOGAT1, HSPBAP1, ZNF285, RNF19B, COX18, NALF1, NSUN6, SDF2L1, ACOT9, ADCYAP1R1, ACYP1, LOC283788, NOP56, LEPR,
H4C16, BICC1, WDR27, SLC32A1, ST8SIA4, KIF26A, NT5C2, ITGA7, SLIT2, PLIN5, RGS2, PRPH2, BTNL8, PGGHG, IRF2BP2, PSME2, C5, PCK1, MIPEP, PPM1F, ABAT, AGRP, RAB3GAP1, ZNF462, RUNDC3B,
MTREX, TMEM260, C16orf82, VWA5A, SNRPA, ZMYND10, CCDC74B, CFAP251, IFT172, USP27X, TMEM17, TRPC1, ZBTB11-AS1, CTHRC1, ATP5IF1, FOXJ3, CFAP90, S100A13, ASIC1, LUC7L, ODAD2, SNX4, CLIC5, ABCC4, CYP2D6,
LIN7B, NKAPP1, CDH2, SRBD1, DIAPH3, PDLIM4, ATXN3L, SLC7A3, UGGT2, SRSF5, CCNK, SCPEP1, FAM174B, DND1, KLF14, CFDP1, TMEM42, PDCD4-AS1, OSBP, PLTP, TAF9B, RPN1, CFAP69, RGS9, EFHC2,
SLC25A15, ARHGAP6, RYR1, ZNF613, ELP2, ZDHHC15, FSIP1, CFAP61, DOCK7, SPIN4, KRTAP19-2, GALR1, SAYSD1, SSR4, OC90, MAEA, SAR1A, ONECUT1, HEY2, LOC100289361, ZNF516, RPS6KA6, CLCC1, ZBTB43, RRP1B,
KCNIP1, GPR179, GMPR, URB1-DT, DUS4L, EIF4A1P6, LUZP2, PGRMC2, RIMKLB, CPAMD8, GLOD4, OCM2, PLA2G4E, FBXL2, JRKL, ZFHX3, DUT, HCRTR1, DNAJA4, COPB2, FZD2, SOX11, LRP2BP, MUC3B, SAXO6,
MGAT4C, EFNB1, DYRK3, SPAG5, RASL12, BCL2, CFAP92, OTUD1, IL18R1, SENP8, FAF2, STK36, PRKG1, GHR, TMTC3, ATG9B, ARL6IP1, POU3F2, MAGEH1, CYB561, LOC155060, ZCCHC17, LINC00467, GOLGA3, FBXO30,
RDH10, GSTP1, ZNF284, NDUFC1, EIF3J-DT, AMIGO2, SOWAHC, MIR137HG, KIF20B, KLHL35, ZFP90, BRCC3, POFUT2, TMEM263, PCTP, CPNE2, SLC35F2, KLLN, CTBP1, LPCAT1, CREB3, PRPF40A, SEL1L2, DDX24, CLVS1,
B4GALNT4, GCC2, RNF149, DPY30, NSMCE3, ZC3HAV1L, TET2, ZMYND12, IFT74, RAB3B, LRFN5, USP30, SLC9A7, TMEM41A, VAT1L, LOC100130256, FABP5, DRC1, ZNF449, TTTY3B, SLC1A4, GLRA2, SLC7A4, CCDC169, FANK1,
WDR49, YAP1, SULT1C2, XPR1, SGO2, LOC400590, SPATC1, TRAM2-AS1, NKAP, CFAP210, PROS1, RNF128, M6PR, OSM, PARD6G, ADGRG1, C4orf36, ARHGEF19, GPR17, RAB11FIP1, CLNS1A, HSP90B1, ELAPOR1, SIN3A, ETNPPL,
BCLAF1, RPAP3, L3MBTL3, ZBTB2, CCDC102B, SOHLH2, WDR5B, VEGFB, TRIL, GET1, GATA4, INTU, SETDB2, PTPN7, MALL, PURA, UQCC6, ACACB, WDR3, ASIP, RAN, A2ML1, ZSCAN18, GPALPP1, C11orf96,
F11R, LRRC37A3, RNF180, MPHOSPH10, LINC00158, UAP1L1, XPO1, KLHL12, MMUT, PTPRN2, PRRX1, SST, SLC25A28, RBP4, MIR9-1HG, SREBF1, WDR48, GPR88, IL6, POLR1F, NOX5, SAXO2, WEE2-AS1, ASS1, IFT43,
SLC6A11, N4BP1, LOC150776, HMGB3P1, MSRB2, POGLUT1, C1QTNF7, SERPINE2, PARP8, BTG2, ANTXR1, PHF8, SPC24, XIAP, GRM7, CDH4, BMPR1B, SLC4A9, XK, GNG12, CXCR3

Low expression (388):
LOC100287590 IPO13 ACTG1P4 NACC1 EZH1 KRT83 ZNF574 ZNF488 OSBPL7 CEP128 GAPDH PEX16 LIPT2 CAPN13 LOC401176 MYADML OSGIN1 ADO TAPBP RNF5P1 SPDYE1 CYB561D1 SBF1 SEC14L5 UNC5B
SCGB2B2 ABCA2 LINC01565 LOC494141 RNF214 SLC22A7 PDCD6IPP2 ZBTB22 TFAP2C KRTAP21-1 PSEN1 CCDC166 ERN2 PLEKHH1 ENO3 GML AFAP1L1 EMC6 CHPF CCR3 FGF8 PCDHB3 CFL1 MAPK8IP3 FEZ1
BSG RGCC LOC644172 DBH CFL1P1 ANKRD13B STRN FXYD4 MED18 AOPEP S1PR4 SVEP1 FOXE3 IDI2 EOLA1 RTF2 STYXL1 TFEB BTBD19 PAQR4 SAMD8 LIPA HSD11B1 KRTAP12-2 RBPJL
GTF3A SYCP1 WHR1 SUN2 HAGHL BCL7A ATG2B POP4 SLC44A1 TMEM253 SLC13A2 SPHK1 PFKL GEMIN7 TRIM35 VPS29 NUDT1 SLURP1 LANCL1 PLA2G2C PAQR7 SMUG1 H4C8 PLA2G6 ZC3H3
SCYL1 SMG1P2 PDHB LOC100129831 TMEM102 HPN MGC34800 SBK1 CHTF8 ORM1 SKP2 TRABD2A CPSF2 PCSK6 CA5BP1 EIF1P3 LINC00671 PPP1CA RAPGEF5 MXRA7 CLDN6 CENPB BAX H2AC6 UBL7
HOXC12 ACTN4 WBP2 ANKLE1 SSH2 TJAP1 SLPI CCL3 PSMD6 ANGPTL8 IGLL1 URM1 SNRPE MAZ MYO1D CIB3 TYRO3 SDHC OSTF1 DNAJC14 ALG12 KDELR3 TMEM150B YIPF3 ITGA11
TNFRSF8 PAX7 DIXDC1 DOK3 KRTAP10-6 VIL1 PKM SLC30A4 NKAIN2 H2AC8 TLCD3B BUD31 ABHD17B GTF3C2 MAP3K11 IGSF23 TWIST1 ELOVL1 MBNL2 GDE1 TRIR TSPAN15 LDLRAP1 SHKBP1 TMPRSS9
LOC402644 LOC100130100 LRRC58 CACNG7 IGFALS LOC440181 USHBP1 EIF4H SLC38A12 FTH1P14 FGFR2 AQP8 FXYD2 GSPT1 ZDHHC11 ZBTB7A LY6S-AS1 ITGB1BP1 FBXL8 TBC1D10B ATG10 KCNJ15 SNX15 PEX7 R3HCC1
CLMN ENPP6 RNASEH1 ARHGEF2 PEX11G MGAT1 CR2 MRM3 AZGP1 KCNA2 MOGAT2 KRTAP1-4 AGFG1 ORM2 OR5C1 KLHDC7B SEMA7A RAB5B MAP6D1 SNAI3 GLIS3-AS1 PDP2 STK16 PSMF1 MOGS
IDH3G KRTAP19-4 GGNBP1 SERTAD2 ACVR1B KRTAP6-2 ISX UQCR10 GPR137 FAM131B FEM1C PRR23A COL5A1 PLPP2 NDUFB10 KLC3 BARX1 USP2 PRSS45P NUP155 DNAJC4 CAMP FGF4 BCL2L1 LOC100129478
STK39 PVALB DYNLL2 MYCN RAP1A CBARP CAGE1 HSFX1 SCLY CTAG1B FCN1 FRMD8 GATB BRMS1 LRFN1 ACKR1 EXT1 TMEM139 PMS2P9 PEPD JOSD2 TMEM50A ZBTB4 TACSTD2 PLEKHG6
GIGYF1 WNT3A CLN8 CCDC167 ZNF440 CD164L2 ATAT1 SERTAD1 CLCN4 SLC31A2 SLC1A5 H4C6 ADAM9 USF1 CARD17P GBF1 BDKRB1 SCRT1 CDCA5 MRPL12 MYH9 RFC4 OTOP3 FARP2 MMP19
BRD9 PRKN IPPK ZNF703 PPP1R16B UBE2G1 TAF5 OPN4 HOXD1 HCFC1 LOC645195 ACTL9 SACK1H CCIN FEV ZNF536 PPP6C CHST10 DCTN1 MAP7 DPP9 FAM238B SPNS2 TRIM46 ABHD6
IKBKG PLA2G7 BACE1 DIO3 OOEP CDK19 ST14 EIF3G FGFRL1 MYO18A AMER2 CNTFR C20orf173 LINC00938 KGD4 SPTAN1 DUS1L DEPDC1B DAZAP2 CORO1B SHH CNDP1 UBE2O SPATA2L EEF2
TRIM41 RNA28S5 NUTM2D TNFSF10 LOC440461 SESTD1 SLC5A11 IMPDH1 STAU1 ALOX15 C11orf24 CLDN18 WDR45 RBPMS2 CDPF1 VPS9D1 MAPK15 SPRR3 SIRT2 KCNA1 GPC2 NAPA PEX5 DENND11 PPIAP26
NFKBIB COPA KRT17 OPRD1 ACSM1 ATP1A4 NKX2-6 ZNF827 GGCX TMED9 ALDH3A1 CACFD1 LOC729317
